Organism: Mus musculus
Source: RegNetwork

Targets (1103):
1500012K07Rik, 1700007P06Rik, 1700030L20Rik, 1700063A18Rik, 1700084J12Rik, 1700109G15Rik, 1810018F18Rik, 1810034E14Rik, 2410002F23Rik, 2610035F20Rik, 2610206C17Rik, 2810002D19Rik, 2810025M15Rik, 2810032G03Rik, 4930406D18Rik, 4930425O10Rik, 4930515L19Rik, 4930544M13Rik, 4930545E07Rik, 4931440J10Rik, 4933406I18Rik, 4933439K11Rik, 5031425E22Rik, 5430421N21Rik, 8430423G03Rik,
8430429K09Rik, 9430083A17Rik, A330033J07Rik, A630019I02Rik, A930004D18Rik, A930019D19Rik, Abca1, Abr, Abt1, Acod1, Acta1, Actb, Adamts4, Adamts8, Adamtsl2, Adamtsl4, Adrb2, Agpat4, AI507597, AI846148, AI854703, Aifm3, Akap3, Aldob, Alg9,
Ampd1, Ankrd34a, Anxa1, Anxa2, Apob, Apobec2, Aqp2, Aqp5, Aqp8, Arid5b, Arl6ip1, Arrdc2, Aspm, Atcayos, Atf3, Atf4, Atg10, Atoh8, Atp1b2, Atp6v1c2, Azin1, Azin2, B130024G19Rik, Bahd1, Baiap2,
BC006965, BC028528, BC052040, Bdp1, Bend3, Bin1, Bloc1s2, Bmp2, Bpifa1, Bpifb3, Brd2, Brf1, Brf2, Brinp2, Btaf1, Btbd18, Btg1, C130026L21Rik, C1ql3, C1qtnf3, C2cd4a, C330018D20Rik, Cables1, Cacnb2, Calb2,
Calhm4, Calm1, Carns1, Cbln4, Ccdc38, Ccl12, Ccl4, Ccl6, Ccl7, Ccn1, Ccn2, Ccn3, Ccnf, Ccnh, Ccr6, Ccr9, Cdc25b, Cdh6, Cdk7, Cdx1, Cebpa, Cecr2, Cela1, Cers6, Cfap52,
Cga, Chchd7, Chi3l1, Chn1, Chrd, Cimap1a, Cirbp, Ckap4, Ckb, Clcn1, Clu, Cnn1, Cnnm3, Cnot1, Cog2, Col10a1, Col13a1, Col1a2, Col5a2, Col8a1, Cotl1, Cox15, Cpb1, Cps1, Crb1,
Crct1, Crhbp, Crhr2, Crnn, Crtac1, Csrnp2, Ctnna3, Cux2, Cx3cl1, Cxcl3, Cxcr4, Cyp1a1, Cyp2a5, D930028M14Rik, Dbh, Ddx5, Dennd2b, Des, Dio2, Dkk2, Dlgap1, Dlx1as, Dmac2, Dmbt1, Dnajb1,
Dnajb14, Dnajb2, Dnajc5g, Dnase2a, Dr1, Drd1, Dtnb, Dync2li1, Dzank1, E130114P18Rik, E130310I04Rik, Ebf3, Eef1a1, Eef2kmt, Egfl7, Egr2, Egr3, Eif1ax, Eif4a2, Elavl3, Elk1, Elk4, Enah, Endou, Epha1,
Ercc1, Ercc2, Ercc3, Ermn, Errfi1, Esrrb, Ets1, Ets2, Etv6, Fam76b, Fbn2, Fbxl7, Fbxo36, Fetub, Fgf15, Fgf23, Flg2, Fn1, Fos, Foxe3, Foxp3, Frem2, Frmd6, Fshb, Ftl1,
Gadd45g, Galnt4, Gapdh, Gata4, Gcc1, Gcg, Gclc, Gdnf, Gh, Gja5, Glmn, Gm10532, Gm14812, Gm1587, Gm17746, Gm19303, Gmnn, Gnaz, Golph3, Gpbp1, Gpc5, Gpr183, Gpr50, Grik2, Grin2c,
Grin2d, Gsx1, Gsx2, Gtf2a1, Gtf2a1l, Gtf2a2, Gtf2b, Gtf2e1, Gtf2f1, Gtf2f2, Gtf2h3, Gtf2h4, Gtf3c1, Gtf3c3, Gtf3c4, Guca2a, Gucy1b2, H1f1, H1f5, H2ac1, H2ac18, H2ac19, H2az1, H2bc1, H3c14,
H3c15, H3f3b, Hamp, Haus3, Hbb-b2, Hbb-bh2, Hbb-y, Hbegf, Herpud1, Hes1, Hes6, Hexim1, Hip1r, Hivep3, Hjv, Hmgn2, Hmx3, Hnrnpdl, Hook2, Hoxa10, Hoxa11, Hoxa7, Hoxb2, Hoxb8, Hoxc12,
Hoxc4, Hoxc5, Hoxc6, Hoxd10, Hoxd12, Hpse2, Hrh1, Hs6st1, Hspa5, Hspb6, Htr1b, Id2, Ier5, Igf2, Igfbp3, Il10, Il11, Il17a, Il17f, Il1r2, Il1rapl1, Il22, Il27ra, Il36a, Immp1l,
Impa2, Invs, Iqcm, Itgb1bp2, Iyd, Jag1, Jdp2, Jmjd6, Junb, Kansl1, Kat2b, Kat6b, Kazald1, Kcnk3, Kcnv1, Kctd16, Khdc3, Kif16b, Kl, Klhl1, Klhl14, Klhl40, Krt10, Krt13, Krt15,
Krt17, Krt20, Krt32, Krt33a, Krt39, Krt6a, Krt73, Krt75, Krt85, Krt86, Krtap1-3, Krtap10-24, Krtap12-1, Krtap12-20, Krtap12-21, Krtap12-22, Krtap12-23, Krtap17-1, Krtap19-9b, Krtap2-20, Krtap2-21, Krtap2-22, Krtap3-1, Krtap31-1, Krtap31-2,
Krtap31-3, Krtap4-1, Krtap4-16, Krtap4-22, Krtap4-26, Krtap6-2, Krtap6-3, Krtap8-1, Krtap9-1, Krtap9-20, Krtap9-21, Krtap9-22, Lama1, Lama5, Laptm5, Lce1m, Lcn3, Ldb1, Leap2, Lef1, Lefty1, Lep, Lif, Lims2, Lix1l,
Lmod1, LOC100861870, Lox, Lpo, Lrrc41, Ly6g6e, Lyg1, Lzts1, Mab21l2, Mafb, Magi1, Map10, Mapk14, Mapk9, Mapkapk2, Mapre1, Mat2a, Mcpt-ps1, Mctp2, Mdm2, Med12l, Meox1, Metap1d, Mgp, Mideas,
Mip, Mir105, Mir10b, Mir1187, Mir1191, Mir130c, Mir132, Mir143, Mir145a, Mir145b, Mir146b, Mir1892, Mir1894, Mir1899, Mir1901, Mir1902, Mir1904, Mir1905, Mir1906-1, Mir1907, Mir1932, Mir1949, Mir1950, Mir1951, Mir1958,
Mir195a, Mir1961, Mir1963, Mir196a-2, Mir202, Mir212, Mir2136, Mir2137, Mir219a-1, Mir21b, Mir2861, Mir28c, Mir3064, Mir3109, Mir343, Mir3470a, Mir3470b, Mir3473b, Mir3960, Mir3961, Mir3964, Mir3967, Mir3968, Mir3970, Mir466q,
Mir467h, Mir483, Mir496b, Mir497, Mir5100, Mir5101, Mir5113, Mir5120, Mir5122, Mir5128, Mir5129, Mir5710, Mir615, Mir6240, Mir6244, Mir6343, Mir6351, Mir6353, Mir6357, Mir6362, Mir6363, Mir6365, Mir6366, Mir6367, Mir6372,
Mir6373, Mir6382, Mir6386, Mir6388, Mir6393, Mir6395, Mir6410, Mir6411, Mir6541, Mir681, Mir687, Mir713, Mir767, Mir7j, Mir9-2hg, Mknk2, Mlip, Mmp10, Mmp11, Mmp13, Mmp20, Mmp3, mmu-let-7b-3p, mmu-let-7b-5p, mmu-let-7c-2-3p,
mmu-let-7c-5p, mmu-miR-100-3p, mmu-miR-100-5p, mmu-miR-10b-3p, mmu-miR-10b-5p, mmu-miR-1193-3p, mmu-miR-1193-5p, mmu-miR-1231-3p, mmu-miR-1231-5p, mmu-miR-1247-3p, mmu-miR-1247-5p, mmu-miR-1249-3p, mmu-miR-1249-5p, mmu-miR-1251-3p, mmu-miR-1251-5p, mmu-miR-125b-2-3p, mmu-miR-125b-5p, mmu-miR-129-2-3p, mmu-miR-129-5p, mmu-miR-132-3p, mmu-miR-132-5p, mmu-miR-133a-3p, mmu-miR-133a-5p, mmu-miR-139-3p, mmu-miR-139-5p,
mmu-miR-143-3p, mmu-miR-143-5p, mmu-miR-145a-3p, mmu-miR-145a-5p, mmu-miR-146b-3p, mmu-miR-146b-5p, mmu-miR-151-3p, mmu-miR-151-5p, mmu-miR-152-3p, mmu-miR-152-5p, mmu-miR-181c-3p, mmu-miR-181c-5p, mmu-miR-181d-3p, mmu-miR-181d-5p, mmu-miR-1894-3p, mmu-miR-1894-5p, mmu-miR-1930-3p, mmu-miR-1930-5p, mmu-miR-193a-3p, mmu-miR-193a-5p, mmu-miR-195a-3p, mmu-miR-195a-5p, mmu-miR-1968-3p, mmu-miR-1968-5p, mmu-miR-196a-2-3p,
mmu-miR-196a-5p, mmu-miR-1a-2-5p, mmu-miR-1a-3p, mmu-miR-202-3p, mmu-miR-202-5p, mmu-miR-203-3p, mmu-miR-203-5p, mmu-miR-208a-3p, mmu-miR-208a-5p, mmu-miR-208b-3p, mmu-miR-208b-5p, mmu-miR-212-3p, mmu-miR-212-5p, mmu-miR-214-3p, mmu-miR-214-5p, mmu-miR-219-1-3p, mmu-miR-219-2-3p, mmu-miR-219-5p, mmu-miR-21a-3p, mmu-miR-21a-5p, mmu-miR-22-3p, mmu-miR-22-5p, mmu-miR-23b-3p, mmu-miR-23b-5p, mmu-miR-27b-3p,
mmu-miR-27b-5p, mmu-miR-28a-3p, mmu-miR-28a-5p, mmu-miR-290-3p, mmu-miR-290-5p, mmu-miR-291a-3p, mmu-miR-291a-5p, mmu-miR-292-3p, mmu-miR-292-5p, mmu-miR-299a-3p, mmu-miR-299a-5p, mmu-miR-3059-3p, mmu-miR-3059-5p, mmu-miR-3060-3p, mmu-miR-3060-5p, mmu-miR-3061-3p, mmu-miR-3061-5p, mmu-miR-3064-3p, mmu-miR-3064-5p, mmu-miR-3067-3p, mmu-miR-3067-5p, mmu-miR-3069-3p, mmu-miR-3069-5p, mmu-miR-3073b-3p, mmu-miR-3073b-5p,
mmu-miR-3074-1-3p, mmu-miR-3074-5p, mmu-miR-3075-3p, mmu-miR-3075-5p, mmu-miR-3080-3p, mmu-miR-3080-5p, mmu-miR-3081-3p, mmu-miR-3081-5p, mmu-miR-3088-3p, mmu-miR-3088-5p, mmu-miR-3096b-3p, mmu-miR-3096b-5p, mmu-miR-3097-3p, mmu-miR-3097-5p, mmu-miR-3099-3p, mmu-miR-3099-5p, mmu-miR-30d-3p, mmu-miR-30d-5p, mmu-miR-3104-3p, mmu-miR-3104-5p, mmu-miR-3107-3p, mmu-miR-3107-5p, mmu-miR-3109-3p, mmu-miR-3109-5p, mmu-miR-3110-3p,
mmu-miR-3110-5p, mmu-miR-324-3p, mmu-miR-324-5p, mmu-miR-325-3p, mmu-miR-325-5p, mmu-miR-326-3p, mmu-miR-326-5p, mmu-miR-33-3p, mmu-miR-33-5p, mmu-miR-340-3p, mmu-miR-340-5p, mmu-miR-342-3p, mmu-miR-342-5p, mmu-miR-344-3p, mmu-miR-344-5p, mmu-miR-344g-3p, mmu-miR-344g-5p, mmu-miR-345-3p, mmu-miR-345-5p, mmu-miR-346-3p, mmu-miR-346-5p, mmu-miR-3471, mmu-miR-34b-3p, mmu-miR-34b-5p, mmu-miR-34c-3p,
mmu-miR-34c-5p, mmu-miR-370-3p, mmu-miR-370-5p, mmu-miR-374b-3p, mmu-miR-374b-5p, mmu-miR-375-3p, mmu-miR-375-5p, mmu-miR-376a-3p, mmu-miR-376a-5p, mmu-miR-376b-3p, mmu-miR-376b-5p, mmu-miR-376c-3p, mmu-miR-376c-5p, mmu-miR-378a-3p, mmu-miR-378a-5p, mmu-miR-379-3p, mmu-miR-379-5p, mmu-miR-380-5p, mmu-miR-411-3p, mmu-miR-411-5p, mmu-miR-465c-3p, mmu-miR-465c-5p, mmu-miR-483-3p, mmu-miR-483-5p, mmu-miR-486-3p,
mmu-miR-486-5p, mmu-miR-487b-3p, mmu-miR-487b-5p, mmu-miR-489-3p, mmu-miR-489-5p, mmu-miR-491-3p, mmu-miR-491-5p, mmu-miR-494-3p, mmu-miR-494-5p, mmu-miR-495-3p, mmu-miR-495-5p, mmu-miR-497-3p, mmu-miR-497-5p, mmu-miR-499-3p, mmu-miR-499-5p, mmu-miR-509-3p, mmu-miR-509-5p, mmu-miR-5105, mmu-miR-511-3p, mmu-miR-511-5p, mmu-miR-5129-3p, mmu-miR-5129-5p, mmu-miR-539-3p, mmu-miR-539-5p, mmu-miR-543-3p,
mmu-miR-543-5p, mmu-miR-544-3p, mmu-miR-544-5p, mmu-miR-5615-3p, mmu-miR-5615-5p, mmu-miR-5618-3p, mmu-miR-5618-5p, mmu-miR-5620-3p, mmu-miR-5620-5p, mmu-miR-5623-3p, mmu-miR-5623-5p, mmu-miR-574-3p, mmu-miR-574-5p, mmu-miR-582-3p, mmu-miR-582-5p, mmu-miR-598-3p, mmu-miR-598-5p, mmu-miR-615-3p, mmu-miR-615-5p, mmu-miR-653-3p, mmu-miR-653-5p, mmu-miR-654-3p, mmu-miR-654-5p, mmu-miR-6540-3p, mmu-miR-6540-5p,
mmu-miR-666-3p, mmu-miR-666-5p, mmu-miR-667-3p, mmu-miR-667-5p, mmu-miR-677-3p, mmu-miR-677-5p, mmu-miR-679-3p, mmu-miR-679-5p, mmu-miR-680, mmu-miR-683, mmu-miR-684, mmu-miR-708-3p, mmu-miR-708-5p, mmu-miR-764-3p, mmu-miR-764-5p, mmu-miR-770-3p, mmu-miR-770-5p, mmu-miR-802-3p, mmu-miR-802-5p, mmu-miR-873a-3p, mmu-miR-873a-5p, mmu-miR-92b-3p, mmu-miR-92b-5p, Mnat1, Morc2a,
Morf4l1, Morn4, Mpo, Mrc1, Ms4a13, Mss51, Msx1, Mt1, Mt3, Mt4, Myc, Myf5, Myf6, Myh1, Myh11, Myh3, Myh4, Myh6, Myl1, Mylpf, Myod1, Myog, Myom1, Naca, Nadk2,
Ndp, Nefl, Nefm, Nenf, Neto1, Neurl3, Neurog2, Nfatc2, Nfkbiz, Nfya, Nhlh1, Nkx1-2, Nkx2-5, Nnt, Nol12, Nphs1, Nppa, Npr3, Nps, Npy, Nr0b1, Nr3c1, Nras, Nrgn, Nrip3,
Nxf1, Ogfrl1, Olig3, Omg, Or51e2, Or52l1, Or5m11b, Or6c3, Or6k2, Orai3, Orc4, Osbpl10, Osgep, Otp, Otub2, P4ha1, Pabpc4, Pak3, Patz1, Pbx1, Pcdhga2, Pcp4l1, Pde1a, Pdgfb, Pdgfrb,
Peg13, Pex19, Pex5l, Pfn4, Phex, Pias1, Pias3, Platr14, Plpp1, Plscr5, Pnlip, Polg2, Poli, Poln, Polr1c, Polr2a, Polr2b, Polr2d, Polr2e, Polr2f, Polr2g, Polr2h, Polr2i, Polr2j, Polr2k,
Polr2l, Polr3a, Polr3b, Polr3d, Polr3e, Polr3f, Polr3g, Polr3h, Polr3k, Pop5, Pou1f1, Pou2af1, Pou3f4, Pou4f1, Pou4f3, Pou5f1, Ppp1r10, Ppp1r12a, Ppp1r15a, Ppp1r1c, Ppp1r3c, Prcd, Prdm12, Prdx1, Prkce,
Prlh, Prmt8, Prpf4, Prph, Prss3b, Ptdss1, Ptges3l, Ptpn21, Pyy, R3hdm2, Rab2a, Rab5b, Rabgap1l, Rabl3, Ramac, Rasal2, Rbm3, Rbms1, Rbp2, Ren1, Ren2, Rfx4, Rgs4, Rhob, Rhobtb1,
Ric3, Ring1, Ripk4, Ripor3, Rln3, Rmi1, Rnd3, Rnf217, Rnf223, Rps20, Rps26, Rps27, Rps27rt, Rptn, Rreb1, Rrp8, Rtl9, Runx2, Runx3, Rxra, S100a9, S100g, Samd14, Satb1, Scaf1,
Scgb1c1, Scrt2, Scx, Sdhc, Selenop, Sema3a, Sephs2, Serpine1, Sf3b4, Sfxn2, Sgk3, Sgtb, Shh, Shisa2, Shroom4, Siah1a, Slain1os, Slc14a1, Slc20a1, Slc22a8, Slc25a22, Slc26a3, Slc35g3, Slc43a2, Slc45a3,
Slc6a13, Slc9a1, Slco5a1, Smarca4, Snapc1, Snapc2, Snapc3, Snora81, Snord2, Snord88a, Snord88c, Snord98, Snrpf, Socs4, Sod1, Sostdc1, Sox2, Sox3, Sox5os3, Sp3, Sp9, Spag7, Spata24, Spata4, Spi1,
Sptb, Sqstm1, Srf, Srl, Srpk3, Srsf11, St3gal6, St7l, Stc1, Stk26, Strc, Stx8, Syt1, Taf1, Taf13, Taf1a, Taf1b, Taf1c, Taf2, Taf3, Taf4, Taf4b, Taf5, Taf6, Taf7,
Taf7l, Taf8, Taf9, Taf9b, Tagln, Taok2, Tbata, Tbc1d1, Tchh, Tcta, Tead1, Tfcp2l1, Tgm3, Timm8a1, Tldc2, Tle3, Tm4sf20, Tmem178, Tmem258, Tmprss11e, Tmsb10, Tnfaip8l3, Tnfrsf17, Tob1, Top1,
Tppp2, Trappc2, Trdn, Trim17, Trim2, Trmt6, Trp53, Trpm3, Trps1, Try4, Tsc22d1, Tsc22d3, Tspan6, Ttc9c, Tuba1a, Tuba1c, Tubb4b, Twist1, Ugt1a6a, Ugt1a6b, Usf3, Usp26, Vcl, Vim, Vip,
Vps11, Vps13a, Wdfy1, Wdr44, Wnt5a, Wnt7b, Wnt9a, Xk, Yif1b, Ywhaz, Yy1, Zbtb16, Zbtb38, Zc2hc1b, Zdhhc24, Zeb2os, Zfp143, Zfp217, Zfp219, Zfp36l2, Zfp523, Zfp608, Zfp821, Zfp827, Zic1,
Zic5, Zmynd8, Zswim7

Regulator: Tbp (TATA box binding protein)
